Organism: Saccharomyces cerevisiae
Source: TFLink, small-scale evidence

Targets (1):
- SER3 (phosphoglycerate dehydrogenase SER3): northern blot [Yeastract]; PMID 24170807, 16291644

Transcription factor: SPT8 (SAGA complex subunit SPT8)
